Organism: Mus musculus
Source: miEAA, miRBase Seed family mature

microRNAs (1):
mmu-miR-3969

microRNA set: CCUAAAG
